Organism: Canis lupus familiaris
Source: Gene Ontology annotations
Aspect: biological process
Evidence codes: IBA biological aspect of ancestor; IEA electronic annotation

Genes annotated directly (2):
- CASTOR1 (cytosolic arginine sensor for mTORC1 subunit 1): involved in, IBA; IEA
- CASTOR2 (cytosolic arginine sensor for mTORC1 subunit 2): involved in, IEA

GO term: cellular response to L-arginine
Any process that results in a change in state or activity of a cell (in terms of movement, secretion, enzyme production, gene expression, etc.) as a result of a L-arginine stimulus.
Identifier: GO:1903577
Parent terms: is a cellular response to amino acid stimulus; is a cellular response to nitrogen compound; is a cellular response to oxygen-containing compound; is a response to L-arginine
